Gene list: macrophage activation involved in immune response
Species: Homo sapiens
Database: Harmonizome dataset GO Biological Process Annotations 2023
Description: A change in morphology and behavior of a macrophage resulting from exposure to a cytokine, chemokine, cellular ligand, or soluble factor, leading to the initiation or perpetuation of an immune response. (Gene Ontology, GO_0002281)
Link: http://amigo.geneontology.org/amigo/term/GO_0002281
Set type: biological process
Association: gene-biological process associations from curated gene annotations
Measurement: association by literature curation

Genes (12):
CX3CR1, DYSF, EHHADH, GRN, IFI35, IFNG, MYO1C, PLCG2, SBNO2, SYK, TREM2, TYROBP
